follicle-stimulating hormone receptor binding
Homo sapiens, miEAA, miRPathDB GO Molecular function mature

microRNAs (2):
- hsa-miR-125a-3p
- hsa-miR-491-5p
